iModulon: RpoH iModulon
Species: Pseudomonas aeruginosa PAO1
Database: iModulonDB, dataset precise411
Regulator: RpoH
Function: Heat Shock Response
Category: Heat Shock Response
Overlap with the known regulon: precision 18%, recall 100%
Method: independent component analysis of an RNA expression compendium
Expression variance explained: 0.62%

Member genes:
- icp (PA0778): inhibitor of cysteine peptidase [Function unknown]
- PA0779: ATP-dependent protease [Post-translational modification, protein turnover,and chaperones]
- rsmA (PA0905): carbon storage regulator [Translation, ribosomal structure and biogenesis]
- htpG (PA1596): chaperone protein HtpG [Post-translational modification, protein turnover,and chaperones]
- PA1597: hypothetical protein [Secondary metabolites biosynthesis, transport, and catabolism]
- lon (PA1803): Lon protease [Post-translational modification, protein turnover,and chaperones]
- htpX (PA2830): protease HtpX [Post-translational modification, protein turnover,and chaperones]
- ibpA (PA3126): heat-shock protein IbpA [Post-translational modification, protein turnover,and chaperones]
- PA3272: ATP-dependent DNA helicase [Replication, recombination and repair]
- PA3952: hypothetical protein [Function unknown]
- PA4061: thioredoxin [Post-translational modification, protein turnover,and chaperones]
- groEL (PA4385): molecular chaperone GroEL [Post-translational modification, protein turnover,and chaperones]
- groES (PA4386): co-chaperonin GroES [Post-translational modification, protein turnover,and chaperones]
- PA4387: phage exclusion suppressor FxsA [Function unknown]
- PA4474: hypothetical protein [Function unknown]
- PA4475: hypothetical protein [Function unknown]
- clpB (PA4542): chaperone protein ClpB [Post-translational modification, protein turnover,and chaperones]
- ftsJ (PA4752): cell division protein FtsJ [Translation, ribosomal structure and biogenesis]
- dapB (PA4759): 4-hydroxy-tetrahydrodipicolinate reductase [Amino acid transport and metabolism]
- dnaJ (PA4760): molecular chaperone DnaJ [Post-translational modification, protein turnover,and chaperones]
- dnaK (PA4761): molecular chaperone DnaK [Post-translational modification, protein turnover,and chaperones]
- grpE (PA4762): heat shock protein GrpE [Post-translational modification, protein turnover,and chaperones]
- PA4870: hypothetical protein [Signal transduction mechanisms]
- PA4943: GTP-binding protein [Function unknown]
- hfq (PA4944): RNA-binding protein Hfq [Translation, ribosomal structure and biogenesis]
- hslV (PA5053): ATP-dependent protease peptidase subunit [Post-translational modification, protein turnover,and chaperones]
- hslU (PA5054): ATP-dependent protease ATP-binding subunit HslU [Post-translational modification, protein turnover,and chaperones]
- PA5055: hypothetical protein [Function unknown]
